Gene set: bundle branch block
Species: Homo sapiens
Database: Harmonizome dataset HPO Gene-Disease Associations
Description: Block of conduction of electrical impulses along the Bundle of His or along one of its bundle branches. (Human Phenotype Ontology, HP_0011710)
Link: http://compbio.charite.de/hpoweb/showterm?id=HP:0011710
Set type: phenotype
Association: gene-phenotype associations by mapping disease genes to disease phenotypes
Measurement: association by data aggregation

Genes (10):
CTNNA3, POMT2, SCN1B, PTPN11, TRPM4, GPD1L, MYOZ2, PRKAG2, SCN5A, GYG1
